# maintenance of protein location in cell cortex of cell tip

Organism: Schizosaccharomyces pombe
Source: Gene Ontology annotations
Aspect: biological process
Evidence codes: IMP mutant phenotype; IPI physical interaction

A process in which a protein or protein complex is maintained in a specific location in the cell cortex of a cell tip, and is prevented from moving elsewhere. The cell cortex of a cell tip is the region directly beneath the plasma membrane at either end of the longest axis of a cylindrical or elongated cell.

Genes annotated directly (2):
- eng2 (endo-1,3(4)-beta-glucanase): involved in, IPI with scd2 (has input scd2; part of bipolar cell growth) PMID:34504165
- orb6 (serine/threonine protein kinase Orb6): involved in, IMP (has input cdc42) PMID:19646873; IMP (has input gef1) PMID:19646873; IMP (has input myo52) PMID:19646873

Identifier: GO:0097248
Parent terms: is a maintenance of protein location in cell cortex
